Organism: Homo sapiens
Source: ChEA3 tissue library, cervix
Content: genes co-expressed with the factor in samples of this tissue

Co-expressed genes (300):
RP11-415D17.1, SOD1P2, RP11-347H15.6, RP11-638O6.1, MEAF6P1, FAM90A22, PRAMEF2, RP11-379I19.2, RP11-684B2.5, CCNQP2, DSTNP5, MTATP6P14, RP11-51C14.1, BPIFB3, CIBAR1P1, DUX4L35, SUMO2P7, BTF3P10, AC009238.6, RP11-305F5.2, ABHD17AP5, NANOGNBP1, C1DP3, ZNF861P, KRT126P,
RP5-1170D6.1, RP11-278L15.7, RP11-680E19.2, NUS1P3, ARL6IP1P3, RP11-386M24.5, AP003385.2, BNIP3P8, RP11-369K17.2, RP11-7F18.1, LINC00266-2P, SETP15, DDX18P6, EI24P2, RP11-497K15.1, FAM90A5, ARHGAP42P2, OR7E89P, RPL12P40, FAM90A14, CYP2A13, CTAGE12P, SPATA31A5, AF146191.1, RP1-288M22.1,
RP11-336N8.4, PLGLA, SPATA31A1, NIFKP1, RP11-384C12.1, CBX1P3, HMGN2P21, RPL7P54, GGTLC3, NUS1P4, BUD13P1, FAM170A, FAM90A15, AC012493.1, RPS17P14, IMMP1LP2, MYF6, RARRES2P4, IGKV1OR9-1, HNRNPH1P2, PGAM1P10, ADGRG7, BAK1P2, RP11-283C24.2, DDX11L5,
RP11-497H16.8, AP000445.1, LACTBL1, DDX4, RP11-288G3.4, PNMA6B, C12orf42, HNRNPA1P73, RBM17P4, RP11-223J15.2, RP1-290I10.2, ACTN4P1, AC254560.1, CLIC1P1, RP4-580O19.2, PIGUP1, CDC42P6, RP11-195C7.3, AC004899.3, RP11-166B2.9, RP11-680G24.7, RP11-958N24.4, SPINT3, MRPS18CP4, RP11-301G21.1,
PPIL1P1, LL0XNC01-116E7.5, KLF17P1, RP3-522P13.2, KPLCE, ATP6V1G1P3, HMGN2P11, PPIAP6, AC073869.2, AC017080.1, RP11-72M10.8, EIF3IP1, RP13-75G22.1, RP11-216N21.1, CLPTM1LP1, RPL22P18, AC008069.2, HMGN1P37, RP11-575C1.1, RP11-507F16.1, RP11-50D9.1, GAPDHP31, RPSAP10, RP1-229K20.8, HNRNPA1P58,
PCNAP3, RAB1C, LA16C-60G3.6, RP11-75A9.1, EIF1P5, SIRPAP1, ZFYVE9P1, IL36B, RP11-329N22.2, LA16C-13E4.3, RP11-216F5.1, CTD-2290P7.1, MTND5P9, FKBP1C, RP3-469D22.1, RP11-178D12.2, RP11-646D13.1, AC004019.10, RP11-734E19.1, HAUS1P2, CYCSP25, STIP1P3, MYH7, SEPTIN12, PPP1R11P1,
RP11-60C6.5, TPT1P1, RPL9P31, LCE1A, RP11-700P18.1, RP11-475I24.1, FAM197Y6, RP3-509I19.1, NCAPD2P1, GS1-257G1.1, RP11-3J11.1, MRPL2P1, GMCL2, FAM197Y8, KRT8P35, RAD23BP1, BRIX1P1, RP11-256G5.1, XRCC6P2, AC104297.1, RANP6, SDHDP2, DNAJB1P1, RP11-1029F8.1, RPL29P30,
CLRN2, EIF4EP2, TRIM43CP, KRT79, PROKR2, RP11-810D13.1, RP11-395M19.1, PTPN20CP, MESTP3, RPS21P1, RP4-742C19.12, KRT18P46, RP11-757H14.2, HSBP1P2, MT1HL1, FEM1AP1, ACTP1, GAPDHP41, FN1, HERC2P7, KRT18P9, SPATA31A3, AKR1B1P1, RPS7P13, GAPDHP27,
AC074121.4, ABC13-47656900H15.1, RP11-430A19.2, RP4-738P11.4, RPL7L1P8, SETSIP, HNRNPKP2, GOLGA6L17P, ST13P13, AC007919.18, KRT18P13, MAPK6P2, THAP12P3, AC079248.1, CSNK1A1P3, RP5-837I24.5, VDAC1P6, MTND1P27, PNMA3, ARMS2, NPM1P47, TUBB8B, RP11-1072C15.7, AC002069.5, CTBP2P3,
IGBP1P4, PCBP2P3, NPM1P24, SPANXN5, CSPG4P3Y, CSPG4P4Y, AC092610.12, RP11-529J17.1, RP11-224P11.1, SMARCE1P6, PHB1P18, RP5-1106E3.1, GOLGA8DP, DPRXP2, LDHAP5, KRT18P42, RP11-299H22.4, RP11-2G1.3, TOMM20P1, KRT18P27, VDAC1P1, MTCO2P9, HNRNPA1P26, DUXAP1, RP11-1012A1.7,
RP11-325O24.1, GSTP1P1, RP11-678D18.1, PTBP1P, TCEAL6, KRTAP21-2, KBTBD6, RPS20P32, MTCYBP28, ISX, PSMC1P8, LDHBP2, KRT19P1, MTCO3P38, AADAC, RP11-324H7.1, RP11-536P16.5, GPS2P2, RPS17P8, KRT18P47, ADH5P2, CCT6P4, BMS1P13, FRG1FP, RP11-468N14.11,
RP6-218J18.2, ST13P2, ATP5PBP6, RP11-382H24.2, RP11-533F5.2, KRT19P2, RP11-281O15.5, RP11-192M23.1, RP11-412B14.2, RP11-76N22.1, RP11-195F19.29, RP11-33E24.3, DDX3P2, RPS20P25, AC006026.9, CTB-47B8.5, KRT17P6, RP11-640I15.2, PRR18, EEF1DP6, RPL35AP31, CALM2P1, PKMP4, AC107982.4, OXGR1

Transcription factor: ZNF705B (zinc finger protein 705B)
